abdomen skin
Mus musculus, Alliance of Genome Resources curated wild-type expression

Identifier: EMAPA:37045
Parent terms: part of abdomen; part of abdominal segment skin
Aspect: anatomical structure

Genes expressed here (5):
- Cyp11a1 (cytochrome P450, family 11, subfamily a, polypeptide 1): (TS22, RT-PCR) PMID:7476982
- Por (cytochrome p450 oxidoreductase): (TS22, RT-PCR) PMID:7476982
- Fdx1 (ferredoxin 1): (TS22, RT-PCR) PMID:7476982
- Tead3 (TEA domain family member 3): (TS23, RNA in situ) PMID:9502435; (TS25, RNA in situ) PMID:9502435
- Hsd3b (hydroxy-delta-5-steroid dehydrogenase, 3 beta- and steroid delta-isomerase cluster): (TS22, RT-PCR) PMID:7476982
